GOCC_GID_COMPLEX
Mus musculus, MSigDB 2026.2.Mm, GO cellular component

GID complex

Exact source: GO:0034657

Members (7):
- Ranbp9 (RAN binding protein 9)
- Rmnd5a (required for meiotic nuclear division 5 homolog A)
- Armc8 (armadillo repeat containing 8)
- Ranbp10 (RAN binding protein 10)
- Maea (macrophage erythroblast attacher)
- Wdr26 (WD repeat domain 26)
- Rmnd5b (required for meiotic nuclear division 5 homolog B)
